Organism: Homo sapiens
Source: Harmonizome dataset HMDB Metabolites of Enzymes
Set type: metabolite
Association: protein-metabolite associations by manual literature curation
Measurement: association by literature curation

Genes (77):
MOGAT2, ATP8B3, PLD4, PLA2G2A, ATP11B, PLA2G2F, ATP8A2, LPCAT2, PLD1, PLA2G10, PLA2G4E, PITPNB, PLTP, CLC, ATP8B2, PLA2G3, ATP10D, PLSCR5, PLA2G4F, PLSCR4, ATP11C, ATP9A, PITPNM2, PLSCR1, PLA2G4A,
LCAT, APOA5, PNPLA6, PEBP1, PITPNA, ATP10B, PLCD3, ATP8B4, ATP8B1, PLA2G1B, PTDSS1, PLA2G2C, PLA2G12A, LYPLA1, CHPT1, PITPNM1, CEPT1, LRAT, ATP11A, PLD3, ATP8A1, ABCB4, PLSCR3, PCYT1B, LPCAT1,
PLA2G2E, SCGB1A1, PLA2G4D, BDH1, PEBP4, PLA2G6, PITPNM3, LYPLA2, PCTP, PLA2G15, PLD2, PLSCR2, PEMT, PCYT1A, PLD6, PLB1, PLA2G4C, LPCAT3, PLA2G12B, PLA2G5, ATP10A, SGMS1, PLA2G2D, ARFGAP1, CHKA,
PLA2G4B, SGMS2

Set: PC(16:0/24:0)
Link: http://www.hmdb.ca/metabolites/HMDB07992
